Organism: Homo sapiens
Source: DisGeNET, all sources
Class: Mental or Behavioral Dysfunction

Score below 0.1, mostly text-mined (8):
CRP, FLT4, HCRT, HCRTR1, HTR1A, SLC6A4, PKD2L1, LOC110806262

Disease: Panic disorder with agoraphobia
UMLS: C0236800
